Cell type: Microglia cells, Ventricle
Species: Mus musculus
Database: singleCellBase
Papers: Single-Cell Transcriptomics and Fate Mapping of Ependymal Cells Reveals an Absence of Neural Stem Cell Function
Tissue: Ventricle

Markers, PMID 29727663 (1):
Cx3cr1
